USP21
Homo sapiens, Harmonizome dataset Pathway Commons Protein-Protein Interactions

ubiquitin specific peptidase 21. This gene encodes a member of the C19 peptidase family, also known as family 2 of ubiquitin carboxy-terminal hydrolases. The encoded protein cleaves ubiquitin from ubiquitinated proteins for recycling in intracellular protein degradation. The encoded protein is also able to release NEDD8, a ubiquitin-like protein, from NEDD8-conjugated proteins. This gene has been referred to as USP16 and USP23 but is now known as USP21. Alternatively spliced transcript variants have been described. [provided by RefSeq, Jul 2008] (NCBI Entrez Gene Database, 27005)

Link: http://www.ncbi.nlm.nih.gov/gene/27005
Set type: interacting protein
Association: protein-protein associations from low-throughput or high-throughput protein-protein interaction data
Measurement: association by data aggregation

Genes (70):
- CBLC (Cbl proto-oncogene C)
- STAMBP (STAM binding protein)
- PPIB (peptidylprolyl isomerase B)
- ANKRD28 (ankyrin repeat domain 28)
- PRKCI (protein kinase C iota)
- ACVR1 (activin A receptor type 1)
- ATXN3 (ataxin 3)
- USP48 (ubiquitin specific peptidase 48)
- NRF1 (nuclear respiratory factor 1)
- RBM45 (RNA binding motif protein 45)
- UTRN (utrophin)
- CKAP5 (cytoskeleton associated protein 5)
- TRIM23 (tripartite motif containing 23)
- ISG15 (ISG15 ubiquitin like modifier)
- RNF185 (ring finger protein 185)
- TRIM5 (tripartite motif containing 5)
- SENP3 (SUMO specific peptidase 3)
- BEND3 (BEN domain containing 3)
- UCHL1 (ubiquitin C-terminal hydrolase L1)
- TRIM9 (tripartite motif containing 9)
- HECW2 (HECT, C2 and WW domain containing E3 ubiquitin protein ligase 2)
- RBM8A (RNA binding motif protein 8A)
- IFIH1 (interferon induced with helicase C domain 1)
- TRIM63 (tripartite motif containing 63)
- TRIM54 (tripartite motif containing 54)
- ARHGEF2 (Rho/Rac guanine nucleotide exchange factor 2)
- USP20 (ubiquitin specific peptidase 20)
- BAP1 (BRCA1 associated deubiquitinase 1)
- MARK4 (microtubule affinity regulating kinase 4)
- UCHL3 (ubiquitin C-terminal hydrolase L3)
- RIPK1 (receptor interacting serine/threonine kinase 1)
- XPO1 (exportin 1)
- SENP8 (SUMO peptidase family member, NEDD8 specific)
- OTUB1 (OTU deubiquitinase, ubiquitin aldehyde binding 1)
- PPP6R3 (protein phosphatase 6 regulatory subunit 3)
- ESPL1 (extra spindle pole bodies like 1, separase)
- TRAF6 (TNF receptor associated factor 6)
- FUCA1 (alpha-L-fucosidase 1)
- USP15 (ubiquitin specific peptidase 15)
- JOSD1 (Josephin domain containing 1)
- UBC (ubiquitin C)
- RPS27A (ribosomal protein S27a)
- TGFBR1 (transforming growth factor beta receptor 1)
- MARK1 (microtubule affinity regulating kinase 1)
- RIGI (RNA sensor RIG-I)
- USP14 (ubiquitin specific peptidase 14)
- USP7 (ubiquitin specific peptidase 7)
- DHX58 (DExH-box helicase 58)
- USP8 (ubiquitin specific peptidase 8)
- RNF144A (ring finger protein 144A)
- TRIM8 (tripartite motif containing 8)
- USP4 (ubiquitin specific peptidase 4)
- USP28 (ubiquitin specific peptidase 28)
- CBL (Cbl proto-oncogene)
- USP2 (ubiquitin specific peptidase 2)
- RBCK1 (RANBP2-type and C3HC4-type zinc finger containing 1)
- PCGF6 (polycomb group ring finger 6)
- EXOSC10 (exosome component 10)
- GATA3 (GATA binding protein 3)
- MARK3 (microtubule affinity regulating kinase 3)
- DTX3 (deltex E3 ubiquitin ligase 3)
- MARK2 (microtubule affinity regulating kinase 2)
- UPF3B (UPF3B regulator of nonsense mediated mRNA decay)
- UBE2S (ubiquitin conjugating enzyme E2 S)
- MAP4 (microtubule associated protein 4)
- OTUB2 (OTU deubiquitinase, ubiquitin aldehyde binding 2)
- LRSAM1 (leucine rich repeat and sterile alpha motif containing 1)
- USP51 (ubiquitin specific peptidase 51)
- USP33 (ubiquitin specific peptidase 33)
- YOD1 (YOD1 deubiquitinase)
